B-lymphoblastic leukemia/lymphoma
Homo sapiens, DISEASES (Jensen lab), experiments channel; confidence from 1 to 5

A B-cell acute lymphoblastic leukemia that is characterized by the presence of too many B-cell lymphoblasts in the blood and bone marrow.

Identifier: DOID:0080630
Synonyms: acute pre-B-cell leukemia; B-ALL; B-cell leukemia; B-cell leukemias; B-cell lymphocytic leukemia; B-cell lymphocytic leukemias
Parent terms: is a B-cell acute lymphoblastic leukemia; is a B-cell lymphoma

Genes annotated directly: confidence 2, TIGA (24):
- ACIN1 (apoptotic chromatin condensation inducer 1)
- ARID5B (AT-rich interaction domain 5B)
- C14orf119 (chromosome 14 open reading frame 119)
- CDH24 (cadherin 24)
- CDKN2A (cyclin dependent kinase inhibitor 2A)
- CDKN2B (cyclin dependent kinase inhibitor 2B)
- CEBPE (CCAAT enhancer binding protein epsilon)
- CIROP (ciliated left-right organizer metallopeptidase)
- DDC (dopa decarboxylase)
- FAM53B (family with sequence similarity 53 member B)
- FIGNL1 (fidgetin like 1)
- GATA3 (GATA binding protein 3)
- IKZF1 (IKAROS family zinc finger 1)
- LHPP (phospholysine phosphohistidine inorganic pyrophosphate phosphatase)
- MTAP (methylthioadenosine phosphorylase)
- PIP4K2A (phosphatidylinositol-5-phosphate 4-kinase type 2 alpha)
- PSMB11 (proteasome subunit beta 11)
- PSMB5 (proteasome 20S subunit beta 5)
- RNF212B (ring finger protein 212B)
- RTKN2 (rhotekin 2)
- SLC7A8 (solute carrier family 7 member 8)
- SPAG6 (sperm associated antigen 6)
- SPMIP7 (sperm microtubule inner protein 7)
- TAF3 (TATA-box binding protein associated factor 3)

Genes annotated directly: confidence 1, TIGA (9):
- SHANK2 (SH3 and multiple ankyrin repeat domains 2)
- ERG (ETS transcription factor ERG)
- DHCR7 (7-dehydrocholesterol reductase)
- ELK3 (ETS transcription factor ELK3)
- NADSYN1 (NAD synthetase 1)
- CPSF2 (cleavage and polyadenylation specific factor 2)
- SLC24A4 (solute carrier family 24 member 4)
- KCNJ15 (potassium inwardly rectifying channel subfamily J member 15)
- CDK17 (cyclin dependent kinase 17)
